SRRM2
Homo sapiens, Harmonizome dataset Pathway Commons Protein-Protein Interactions

serine/arginine repetitive matrix 2.  (NCBI Entrez Gene Database, 23524)

Link: http://www.ncbi.nlm.nih.gov/gene/23524
Set type: interacting protein
Association: protein-protein associations from low-throughput or high-throughput protein-protein interaction data
Measurement: association by data aggregation

Genes (1697):
AAK1, ABCF1, ABCF3, ABL2, ACACA, ACACB, ACIN1, ACO2, ACOX3, ACSM2B, ACTA1, ACTA2, ACTB, ACTBL2, ACTC1, ACTG2, ACTL6A, ACTN1, ACTN4, ACTR1A, ACTR2, ACTR3, ACVR1, ACVR1B, ACVR2B,
ADA2, ADAM28, ADCK1, ADK, ADNP, AFDN, AFF4, AFG2A, AFG2B, AGO1, AGO2, AGO3, AGPS, AHCY, AHCYL1, AHCYL2, AHNAK, AHRR, AHSA1, AIFM1, AIRE, AKAP8, AKAP8L, ALB, ALDH1B1,
ALDH3A2, ALDOA, ALKBH7, ALMS1, ALPK3, ALYREF, AMOT, AMPD1, ANAPC1, ANAPC5, ANAPC7, ANLN, ANP32A, ANXA1, ANXA2, ANXA7, AP1B1, AP2A1, AP2A2, AP2B1, AP2M1, AP3B1, AP3B2, AP3D1, AP3M1,
AP3S1, APBB1IP, API5, APLP1, APOBEC3B, APP, APPL1, AQR, ARAF, ARAP1, ARCN1, ARF4, ARF5, ARFGEF2, ARG1, ARHGAP17, ARHGAP21, ARHGEF1, ARHGEF11, ARHGEF12, ARHGEF2, ARHGEF6, ARID1A, ARID4B, ARID5B,
ARPC5L, ARR3, ARRB1, ARRB2, ARSB, ATAD2, ATAD3A, ATAD3B, ATF2, ATG2B, ATG3, ATG4A, ATG4B, ATG7, ATM, ATP1A1, ATP1A2, ATP2A3, ATP5F1A, ATP5F1B, ATP5F1C, ATP9A, ATR, ATRX, AURKA,
AURKB, AZGP1, AZI2, BABAM1, BAG2, BAG4, BAIAP2L1, BAK1, BARD1, BAZ1A, BAZ1B, BCAS2, BCKDHA, BCL11A, BCL11B, BCL7C, BCLAF1, BDH1, BEND5, BLM, BMP2K, BMPR1A, BMS1, BOLA2, BRAF,
BRD3, BRD4, BRD8, BRI3BP, BRIX1, BRMS1, BSN, BTAF1, BTK, BUB1, BUB1B, BUB3, BZW1, BZW2, C18orf32, C1orf35, C1QBP, C2CD5, C8orf33, CA2, CAD, CADM1, CALD1, CALM1, CALR,
CALR3, CALU, CAMK2B, CAMK2D, CAMK2G, CAMKK2, CAND1, CAPG, CAPN1, CAPRIN1, CAPZA1, CAPZA2, CAPZB, CARM1, CASC3, CBR3, CBS, CCDC137, CCDC85C, CCDC86, CCDC9, CCNB1, CCNH, CCNT1, CCT2,
CCT3, CCT4, CCT5, CCT6A, CCT7, CCT8, CDC16, CDC23, CDC27, CDC40, CDC5L, CDC73, CDK1, CDK12, CDK13, CDK2, CDK2AP1, CDK3, CDK4, CDK5, CDK7, CDK9, CDKN2AIP, CDYL, CEBPZ,
CENPF, CEP57, CFL1, CGN, CHD1L, CHD3, CHD4, CHD7, CHD8, CHEK1, CHERP, CHTOP, CHUK, CIZ1, CKAP4, CKAP5, CKB, CLASRP, CLIC1, CLINT1, CLK1, CLK3, CLK4, CLNS1A, CLP1,
CLPB, CLTA, CLTB, CLTC, CLTCL1, CNGA3, CNN3, CNOT1, CNTRL, COA6, COIL, COPA, COPB1, COPB2, COPG1, COPG2, COPRS, COPS3, COPS5, COPS6, COQ8A, CORO1C, COXFA4, CPA1, CPAP,
CPM, CPNE1, CPNE3, CPSF1, CPSF2, CPSF3, CPSF4, CPSF6, CPSF7, CPT1A, CPVL, CRNKL1, CSE1L, CSK, CSN2, CSNK1A1, CSNK1A1L, CSNK1D, CSNK1E, CSNK1G3, CSNK2A1, CSNK2A2, CSNK2B, CSTA, CSTB,
CSTF3, CTNNA1, CTNND1, CTPS1, CTSA, CTSD, CTTN, CUL1, CUL3, CUL5, CUL9, CWC15, CWC22, CWC27, CYP2C8, DAP3, DARS1, DAZAP1, DBN1, DBT, DCAF1, DCAF16, DCD, DCK, DCTN1,
DCTN2, DCTPP1, DDB1, DDR1, DDX1, DDX17, DDX18, DDX19A, DDX19B, DDX20, DDX21, DDX23, DDX24, DDX27, DDX39A, DDX39B, DDX3X, DDX41, DDX42, DDX46, DDX5, DDX50, DDX54, DECR1, DEK,
DENND3, DEPDC7, DGAT2L7P, DGCR8, DGKE, DGKG, DGKZ, DHPS, DHRS2, DHX15, DHX16, DHX30, DHX57, DHX8, DHX9, DIAPH1, DIAPH3, DICER1, DIDO1, DIMT1, DKC1, DLAT, DLD, DMAP1, DNAAF4,
DNAH2, DNAJA1, DNAJA2, DNAJA3, DNAJB11, DNAJB2, DNAJB6, DNAJC10, DNAJC13, DNAJC7, DNAJC8, DNM1, DNM1L, DNM2, DNTTIP1, DNTTIP2, DOCK1, DOCK2, DOCK7, DOK1, DOK2, DOK6, DPF2, DPP3, DPY30,
DRG1, DROSHA, DSG1, DSP, DUT, DVL1, DVL2, DVL3, DYNC1H1, DYNC1I2, DYNC1LI1, DYNC1LI2, DYNLL1, DYRK1A, EBNA1BP2, ECH1, EED, EEF1A1, EEF1A2, EEF1B2, EEF1D, EEF1G, EEF2, EEFSEC, EFTUD2,
EHD1, EHD4, EIF2A, EIF2AK1, EIF2AK4, EIF2B2, EIF2B4, EIF2S1, EIF2S2, EIF2S3, EIF3B, EIF3E, EIF3F, EIF3G, EIF3H, EIF3I, EIF3J, EIF3L, EIF4A1, EIF4A3, EIF4B, EIF4G1, EIF4G2, EIF4G3, EIF5A,
EIF5A2, EIF5B, EIF6, ELAVL1, EMD, EMSY, ENAH, ENO1, ENO2, ENY2, EP400, EPB41L1, EPB41L2, EPB41L3, EPB41L5, EPHB1, EPHB2, EPHB4, EPPK1, EPRS1, EPS15L1, EPS8L2, ERH, ERLIN2, ESR1,
ESR2, ETF1, ETV5, ETV6, EWSR1, EXOC1, EXOC2, EXOC3, EXOC4, EXOC5, EXOC7, EXOSC1, EXOSC10, EXOSC2, EXOSC4, EXOSC5, EXOSC6, EXOSC9, F8, FAM91A1, FANCI, FASN, FAU, FBL, FBN2,
FBXO3, FECH, FEN1, FER, FERMT1, FGFR1, FHOD1, FIP1L1, FKBP5, FLCN, FLG, FLG2, FLNA, FLNB, FLNC, FMR1, FNIP1, FOXK1, FOXK2, FRYL, FTSJ3, FUBP1, FUS, FXR2, FYCO1,
FYN, FYTTD1, G3BP1, G3BP2, GABARAP, GABARAPL2, GAK, GAPDH, GAPVD1, GAR1, GART, GATAD2A, GATAD2B, GCC2, GCFC2, GCN1, GDI2, GEMIN2, GEMIN4, GFAP, GFPT1, GGCT, GGH, GID8, GIGYF1,
GLA, GLO1, GLYR1, GMDS, GMPPA, GMPS, GNA14, GNB1, GNB2, GNB4, GNL2, GNL3, GOLGA2, GPATCH8, GPC4, GPC6, GPI, GRAMD1A, GRB2, GRK5, GRSF1, GRWD1, GSDME, GSE1, GSK3A,
GSK3B, GSN, GSPT1, GSTP1, GTF2I, GTF3C1, GTF3C2, GTF3C3, GTF3C4, GTF3C5, GTF3C6, GTPBP4, GULP1, H1-0, H1-1, H1-10, H1-2, H1-3, H2AC1, H2AC21, H2AC4, H2AC7, H2AX, H2AZ2, H2BC12L,
H2BC13, H2BC17, H2BC21, H2BC7, H3-3A, H3-4, H3C2, H4C6, HACD3, HADHA, HADHB, HAT1, HBS1L, HCK, HDAC1, HDAC11, HDAC2, HDAC6, HDIP1, HDLBP, HEATR1, HELLS, HERC2, HHIP, HINFP,
HIP1R, HIPK1, HIRA, HJURP, HLA-B, HLTF, HMG20A, HMG20B, HNRNPA0, HNRNPA1, HNRNPA1L2, HNRNPA2B1, HNRNPA3, HNRNPAB, HNRNPC, HNRNPCL1, HNRNPD, HNRNPDL, HNRNPF, HNRNPH1, HNRNPH2, HNRNPH3, HNRNPK, HNRNPL, HNRNPM,
HNRNPR, HNRNPU, HNRNPUL1, HNRNPUL2, HP1BP3, HPRT1, HRNR, HSD17B10, HSD17B12, HSD17B4, HSDL2, HSP90AA1, HSP90AA2P, HSP90AB1, HSP90AB2P, HSP90B1, HSPA12A, HSPA1B, HSPA1L, HSPA4, HSPA4L, HSPA5, HSPA6, HSPA7, HSPA8,
HSPA9, HSPB1, HSPD1, HSPE1, HSPH1, HTATSF1, HUWE1, IARS1, IGF2BP1, IGF2BP2, IGF2BP3, IK, IKZF1, ILF2, ILF3, ILK, INPPL1, INTS1, INTS12, INTS13, INTS3, IPO5, IPO9, IQCB1, IQGAP1,
IQGAP2, IQSEC1, IRS4, JAK1, JAK2, JUP, KANK1, KANK2, KBTBD6, KCMF1, KCNAB1, KCNH2, KDM1A, KDM3B, KEAP1, KHDRBS1, KHSRP, KIF11, KIF21A, KIF26A, KIF27, KIF2C, KIF4A, KIFBP, KIT,
KLHL12, KMT2D, KPNA1, KPNA2, KPNA3, KPNB1, KRR1, KRT1, KRT10, KRT13, KRT14, KRT16, KRT2, KRT24, KRT27, KRT5, KRT6C, KRT71, KRT75, KRT76, KRT77, KRT78, KRT9, KTI12, KYAT3,
LACTB, LAMB1, LARP1, LARP4, LAS1L, LBR, LDLRAP1, LEO1, LGALS3BP, LGMN, LIMA1, LIMK1, LIMK2, LIMS1, LLGL1, LLPH, LMNA, LRCH2, LRP11, LRP1B, LRP4, LRRC1, LRRC40, LRRC47, LRRC59,
LRWD1, LSM14A, LSM2, LTV1, LUC7L, LUC7L2, LUC7L3, LUZP2, LYAR, LYN, MAD1L1, MAGEB2, MAGED2, MAGOH, MAGOHB, MAIP1, MAP1A, MAP1B, MAP1LC3A, MAP1LC3B, MAP1S, MAP2K2, MAP2K3, MAP2K7, MAP3K1,
MAP3K11, MAP3K14, MAP3K2, MAP3K3, MAP3K4, MAP3K7, MAP4, MAP4K2, MAP4K5, MAP7D1, MAPK1, MAPK12, MAPK14, MAPK3, MAPK6, MAPK9, MARK1, MARK2, MARK3, MARK4, MARS1, MAT2A, MATR3, MAX, MBD2,
MBD3, MCCC2, MCM3, MCM6, MCM7, MDH2, MDM2, MDN1, MED1, MED17, MED4, MELK, MEP1A, METTL13, MIDEAS, MIER1, MIF, MKI67, MLF2, MLH1, MLKL, MLLT1, MLLT3, MMP2, MNAT1,
MOB1A, MORF4L1, MORF4L2, MOV10, MPP2, MPRIP, MRE11, MRPL12, MRPL15, MRPL38, MRPS11, MRPS14, MRPS15, MRPS21, MRPS22, MRPS23, MRPS26, MRPS31, MRPS34, MRPS35, MRPS6, MRPS9, MSH2, MSH6, MTA1,
MTA2, MTA3, MTAP, MTDH, MTHFD1, MTHFD1L, MTOR, MTREX, MVP, MYBBP1A, MYC, MYCBP2, MYH1, MYH10, MYH13, MYH14, MYH4, MYH7, MYH7B, MYH9, MYL12B, MYL6, MYLK2, MYO15B, MYO1B,
MYO1C, MYO1D, MYO6, MYOCD, NAA10, NACC1, NAF1, NAP1L1, NARS1, NAT10, NBN, NCAPD2, NCAPG, NCAPH, NCBP2, NCK2, NCOA3, NCOA5, NCOA7, NCOR1, NCOR2, NDC80, NDUFA10, NDUFA7, NEBL,
NEDD4, NEFH, NEK1, NEK11, NEK9, NELFB, NELFCD, NFIC, NFKB1, NIBAN2, NIP7, NIPBL, NIPSNAP1, NIPSNAP2, NKRF, NKTR, NLK, NME1, NOC3L, NOLC1, NONO, NOP10, NOP2, NOP56, NOP58,
NPM1, NQO2, NR2C2, NR2F2, NR2F6, NRF1, NRIP1, NSF, NSMAF, NSUN2, NSUN5, NTRK1, NUCLEOLIN, NUDC, NUDT1, NUDT16L1, NUDT21, NUF2, NUMA1, NUP133, NUP153, NUP155, NUP210, NUP214, NUP37,
NUP50, NUP85, NUP88, NUP93, NUP98, NXF1, OAT, OBI1, OLA1, ORC2, ORC3, OSBPL10, OXSR1, P4HB, PABPC1, PABPC3, PABPC4, PABPN1, PAICS, PAK1, PAK4, PAK5, PAN2, PARD3, PARP1,
PARP4, PARVA, PARVB, PAXBP1, PAXIP1, PBRM1, PCBD1, PCBP1, PCBP2, PCF11, PCMT1, PCNA, PDCD11, PDCD6, PDCD6IP, PDE4A, PDE4D, PDHA1, PDHB, PDIA6, PDLIM7, PDPK1, PDXK, PEF1, PELP1,
PES1, PFKFB3, PFKM, PFKP, PFN1, PGAM5, PHB1, PHB2, PHF21A, PHF5A, PHGDH, PHIP, PHKA2, PICALM, PIK3C2A, PIK3R4, PIN1, PIP, PIP4K2A, PIP4K2B, PIP4K2C, PKM, PKMYT1, PKN1, PKN2,
PKN3, PKP3, PLA2G12A, PLAA, PLEC, PLK1, PLK4, PLOD1, PLOD3, PLRG1, PML, PNN, POFUT2, POGZ, POLD1, POLE, POLR1A, POLR1B, POLR1C, POLR1E, POLR1F, POLR1G, POLR2A, POLR2B, POLR2E,
POM121, POP1, POTEKP, PPA1, PPAN, PPIA, PPIE, PPIG, PPIL1, PPM1A, PPM1B, PPM1G, PPP1CA, PPP1CC, PPP1R12A, PPP1R13B, PPP2CA, PPP2R1A, PPP2R1B, PPP2R2B, PPP4C, PPP4R2, PPP6R1, PPP6R3, PPRC1,
PRDX1, PRDX2, PRDX3, PRDX4, PRDX6, PRH2, PRICKLE1, PRICKLE3, PRKAA1, PRKAB1, PRKAB2, PRKAG1, PRKAR2A, PRKCA, PRKCB, PRKCD, PRKCI, PRKCQ, PRKCZ, PRKD2, PRKDC, PRKRA, PRMT1, PRMT5, PRNP,
PRP4K, PRPF19, PRPF3, PRPF31, PRPF38B, PRPF39, PRPF4, PRPF40A, PRPF6, PRPF8, PSIP1, PSMB1, PSMB5, PSMC1, PSMC2, PSMC3, PSMC4, PSMC5, PSMC6, PSMD1, PSMD11, PSMD12, PSMD13, PSMD2, PSMD3,
PSME3, PTBP1, PTCD3, PTCH2, PTK2, PTK2B, PTPN13, PTPN18, PTPN23, PUF60, PUM2, PURA, PURB, PWP1, PYM1, RAB11FIP5, RAB1A, RAB3GAP2, RACGAP1, RAD18, RAD21, RAD50, RAE1, RALY, RANBP2,
RANBP6, RANBP9, RANGAP1, RASSF1, RASSF10, RASSF5, RASSF7, RB1, RBBP4, RBBP5, RBBP6, RBBP7, RBFA, RBM10, RBM12B, RBM12B-AS1, RBM14, RBM15, RBM15B, RBM17, RBM22, RBM25, RBM28, RBM3, RBM34,
RBM39, RBM4, RBM45, RBM7, RBM8A, RBMX, RBMXL2, RCBTB1, RCC2, RCN1, RCN2, RCOR1, RCOR2, RCOR3, RFC1, RFC2, RFC3, RFC4, RFC5, RGS3, RIF1, RIMS2, RING1, RIOK1, RIOX1,
RIPK2, RNF2, RNMT, RNPS1, RO60, ROCK1, ROCK2, RPA1, RPF2, RPL10, RPL10A, RPL10L, RPL11, RPL12, RPL13, RPL13A, RPL14, RPL15, RPL17, RPL18, RPL18A, RPL19, RPL21, RPL22, RPL23,
RPL23A, RPL24, RPL26, RPL26L1, RPL27, RPL27A, RPL28, RPL29, RPL3, RPL30, RPL31, RPL35, RPL35A, RPL36, RPL36A, RPL36AL, RPL37A, RPL38, RPL4, RPL5, RPL6, RPL7, RPL7A, RPL7L1, RPL8,
RPLP0, RPLP1, RPLP2, RPN1, RPN2, RPS10, RPS11, RPS12, RPS13, RPS14, RPS15, RPS15A, RPS16, RPS17, RPS18, RPS19, RPS2, RPS20, RPS23, RPS24, RPS25, RPS26, RPS27L, RPS3, RPS3A,
RPS4X, RPS5, RPS6, RPS6KA1, RPS6KA2, RPS6KA3, RPS6KA4, RPS6KB2, RPS7, RPS8, RPS9, RPSA, RPTN, RREB1, RRP1, RRP12, RRP15, RRP1B, RRS1, RSL1D1, RTCB, RUNX1, RUVBL1, RUVBL2, S100A14,
S100A7, S100A9, SACK1A, SAFB, SAFB2, SAG, SAMHD1, SAP130, SAP18, SARNP, SART1, SBDS, SCAF1, SCML1, SCOC, SCP2, SCRIB, SCYL2, SDC3, SDHA, SDHB, SEC16A, SEC23A, SEC23B, SEC24A,
SEC24B, SEC24C, SEC31B, SEC61A1, SEH1L, SEMG2, SENP3, SEPTIN2, SEPTIN7, SEPTIN8, SEPTIN9, SERBP1, SERPINB3, SET, SETD1A, SETX, SF3A1, SF3A2, SF3A3, SF3B1, SF3B2, SF3B3, SF3B4, SF3B5, SFN,
SFPQ, SH3KBP1, SHC1, SHMT1, SHOC2, SHROOM3, SIK2, SIK3, SIN3A, SIRT1, SIRT7, SLC16A1, SLC25A10, SLC25A13, SLC25A3, SLC25A42, SLC25A5, SLC25A6, SLK, SLU7, SMARCA2, SMARCA5, SMARCAD1, SMARCB1, SMARCC1,
SMARCC2, SMARCD1, SMARCE1, SMC1A, SMC2, SMC3, SMC4, SMCHD1, SMN2, SMR3B, SND1, SNIP1, SNRNP200, SNRNP40, SNRNP70, SNRPA, SNRPA1, SNRPB, SNRPB2, SNRPC, SNRPD1, SNRPD2, SNRPD3, SNRPE, SNRPF,
SNRPG, SNU13, SNUPN, SNW1, SON, SPEG, SPIN1, SPIN3, SPINDOC, SPOUT1, SPRR2E, SPTAN1, SPTBN1, SPTBN2, SQSTM1, SRC, SRP14, SRP19, SRP54, SRP68, SRP72, SRP9, SRPK1, SRPK2, SRPK3,
SRPX, SRRM1, SRRT, SRSF1, SRSF10, SRSF11, SRSF12, SRSF2, SRSF3, SRSF4, SRSF5, SRSF6, SRSF7, SRSF8, SRSF9, SSB, SSBP1, SSR4, STAG1, STAG2, STAT1, STAU1, STBD1, STK16, STK3,
STK31, STK38, STK4, STRBP, SUDS3, SUGT1, SUMO1, SUMO2, SUPT16H, SUPV3L1, SURF6, SYK, SYMPK, SYNCRIP, SYNE2, TAB1, TADA2A, TAF1, TAF12, TAF15, TAF2, TAF9, TANK, TAOK1, TAOK3,
TARDBP, TBC1D15, TBK1, TBKBP1, TBL1XR1, TBL2, TCOF1, TCP1, TEC, TECR, TEFM, TERF2, TESK2, TEX10, TF, TFG, TFIP11, TFRC, TGFBR1, TGM3, THOC1, THOC2, THOC6, THRAP3, TIA1,
TIAL1, TIMM50, TJP2, TLN1, TMEM160, TMEM94, TMOD3, TMPO, TMX1, TNFRSF14, TNIK, TNK1, TNK2, TNPO3, TNRC6B, TOP1, TOP2A, TOP2B, TOX4, TP53, TP53BP2, TPI1, TPM4, TPR, TRA2A,
TRA2B, TRAP1, TRIM21, TRIM26, TRIM27, TRIM28, TRIM41, TRIP12, TRIP13, TRPV4, TRUB1, TSG101, TSLIG3A, TSR1, TSR2, TTC14, TTC21B, TTC27, TTF2, TTK, TTN, TUBA1A, TUBA1B, TUBA1C, TUBA3C,
TUBA3E, TUBA4A, TUBA8, TUBB, TUBB1, TUBB2A, TUBB3, TUBB4A, TUBB4B, TUBG1, TUBGCP2, TUBGCP3, TUFM, TWF1, TXN, TXNDC5, TYK2, U2AF1, U2AF2, U2SURP, UBA5, UBA52, UBAP2L, UBB, UBC,
UBE2L3, UBE2M, UBE2N, UBE2O, UBE2Q1, UBL4A, UBN1, UBR3, UBR5, UBTF, UCHL5, ULK3, UNC45A, UNC80, UPF1, UPF2, USP11, USP39, USP42, USP47, USP48, USP7, USP9X, UTP14A, UTP18,
UTP3, UTP4, UTP6, VANGL1, VASP, VCP, VIM, VMAC, VPS33B, VPS35, VPS41, VRK1, WAPL, WBP2, WDFY3, WDR18, WDR26, WDR33, WDR36, WDR48, WDR5, WDR74, WDR77, WEE1, WIZ,
WNK4, WRNIP1, XAB2, XPNPEP3, XPO6, XRCC5, XRCC6, XRN1, XRN2, YAE1, YBX1, YBX2, YBX3, YES1, YLPM1, YTHDC1, YTHDC2, YTHDF2, YWHAB, YWHAE, YWHAG, YWHAH, YWHAQ, YWHAZ, YY1,
ZC3H11A, ZC3H13, ZC3H14, ZC3H18, ZC3H4, ZC3HAV1, ZC3HAV1L, ZCCHC8, ZFP36, ZFP91, ZFR, ZMYM2, ZMYM3, ZNF207, ZNF217, ZNF326, ZNF510, ZNF512B, ZNF579, ZNF638, ZRANB2, ZSWIM9
